Bacillus cytotoxicus NVH 391-98: curated Gene Ontology annotations
Source: UniProt-GOA
Evidence codes: EXP inferred from experiment; ISS sequence or structural similarity

UDP-N-acetylglucosamine 6-dehydrogenase activity (molecular function, GO:0047004)
- UGlcNAcDH (UDP-N-acetyl-D-glucosamine 6-dehydrogenase): enables, EXP PMID:20529859

arylformamidase activity (molecular function, GO:0004061)
- kynB (Kynurenine formamidase): enables, ISS

glycerol kinase activity (molecular function, GO:0004370)
- glpK (Glycerol kinase): enables, ISS

L-tryptophan catabolic process (biological process, GO:0006569)
- kynB: involved in, ISS

glycerol metabolic process (biological process, GO:0006071)
- glpK: involved in, ISS
